DNA topological change
Pseudomonas aeruginosa PAO1, Gene Ontology annotations

The process in which a transformation is induced in the topological structure of a double-stranded DNA helix, resulting in a change in linking number.

Identifier: GO:0006265
Parent terms: is a DNA metabolic process; is a DNA conformation change
Aspect: biological process
Evidence codes: IBA biological aspect of ancestor; IDA direct assay; IEA electronic annotation

Genes annotated directly (6):
- parC (DNA topoisomerase IV subunit A): involved in, IDA PMID:10049263; IEA; IBA
- pslN (hypothetical protein): involved in, IEA
- parE (DNA topoisomerase IV subunit B): involved in, IDA PMID:10049263; IEA; IBA
- gyrB (DNA gyrase subunit B): involved in, IEA; IBA
- topA (DNA topoisomerase I): involved in, IEA; IBA
- gyrA (DNA gyrase subunit A): involved in, IEA; IBA
